# GOSR2

Organism: Homo sapiens
Source: miEAA, NPInter mature

microRNAs (13):
- hsa-miR-4252
- hsa-miR-1301-3p
- hsa-miR-181b-5p
- hsa-miR-130b-3p
- hsa-miR-296-3p
- hsa-miR-373-3p
- hsa-miR-3157-5p
- hsa-miR-423-5p
- hsa-miR-149-3p
- hsa-miR-181d-5p
- hsa-miR-181a-2-3p
- hsa-miR-520f-3p
- hsa-miR-3184-3p
